# Human immunodeficiency virus vpr protein (gene: vpr)

Organism: Homo sapiens
Source: Enrichr library Virus-Host PPI P-HIPSTer 2020
Set type: human proteins that interact, or are predicted to interact, with a virus or viral protein
Resource: http://phipster.org/

Genes (46):
- APP (amyloid beta precursor protein)
- B2M (beta-2-microglobulin)
- BAG3 (BAG cochaperone 3)
- CTNNB1 (catenin beta 1)
- CUL3 (cullin 3)
- EP300 (EP300 lysine acetyltransferase)
- ESR1 (estrogen receptor 1)
- EZR (ezrin)
- FN1 (fibronectin 1)
- GRB2 (growth factor receptor bound protein 2)
- H2AC11 (H2A clustered histone 11)
- H2AC12 (H2A clustered histone 12)
- H2AC14 (H2A clustered histone 14)
- H2AC18 (H2A clustered histone 18)
- H2AC20 (H2A clustered histone 20)
- H2AC25 (H2A clustered histone 25)
- H2AC4 (H2A clustered histone 4)
- H2AC6 (H2A clustered histone 6)
- H2AC7 (H2A clustered histone 7)
- H2AJ (H2A.J histone)
- H2AX (H2A.X variant histone)
- H2AZ2 (H2A.Z variant histone 2)
- H4C1 (H4 clustered histone 1)
- HSPA5 (heat shock protein family A (Hsp70) member 5)
- HSPA8 (heat shock protein family A (Hsp70) member 8)
- IL2 (interleukin 2)
- MSN (moesin)
- NPM1 (nucleophosmin 1)
- P08107
- PCNA (proliferating cell nuclear antigen)
- PKM (pyruvate kinase M1/2)
- RAD23B (RAD23 nucleotide excision repair protein B)
- SHROOM1 (shroom family member 1)
- SRC (SRC proto-oncogene, non-receptor tyrosine kinase)
- STAT1 (signal transducer and activator of transcription 1)
- STAT3 (signal transducer and activator of transcription 3)
- STX1A (syntaxin 1A)
- STX1B (syntaxin 1B)
- SUMO1 (small ubiquitin like modifier 1)
- SUMO2 (small ubiquitin like modifier 2)
- UBC (ubiquitin C)
- UBD (ubiquitin like modifier D)
- VARS1 (valyl-tRNA synthetase 1)
- YWHAE (tyrosine 3-monooxygenase/tryptophan 5-monooxygenase activation protein epsilon)
- YWHAQ (tyrosine 3-monooxygenase/tryptophan 5-monooxygenase activation protein theta)
- YWHAZ (tyrosine 3-monooxygenase/tryptophan 5-monooxygenase activation protein zeta)
